microRNA set: negative regulation of neurogenesis
Species: Homo sapiens
Database: miEAA, miRPathDB GO Biological process mature

microRNAs (19):
hsa-miR-9-5p, hsa-miR-1181, hsa-miR-221-3p, hsa-miR-625-5p, hsa-miR-128-1-5p, hsa-miR-21-5p, hsa-miR-765, hsa-miR-124-3p, hsa-miR-200c-3p, hsa-miR-452-5p, hsa-miR-29b-3p, hsa-miR-29a-3p, hsa-miR-152-3p, hsa-miR-200a-3p, hsa-miR-223-3p, hsa-miR-128-2-5p, hsa-miR-101-3p, hsa-miR-518c-3p, hsa-miR-145-5p
